Organism: Homo sapiens
Source: miEAA, miRPathDB GO Biological process mature

microRNAs (10):
hsa-miR-1184, hsa-miR-126-3p, hsa-miR-195-5p, hsa-miR-206, hsa-miR-3065-5p, hsa-miR-31-3p, hsa-miR-424-5p, hsa-miR-497-5p, hsa-miR-510-5p, hsa-miR-6838-5p

microRNA set: helper T cell extravasation
